syndromic microphthalmia 14
Mus musculus, Alliance of Genome Resources disease annotations

A syndromic microphthalmia characterized by microphthalmia with coloboma or clinical anophthalmia, with or without rhizomelic skeletal dysplasia that has material basis in heterozygous or homozygous mutation in the MAB21L2 gene on chromosome 4q31.3.

Identifier: DOID:0111802
Synonyms: colobomatous microphthalmia-rhizomelic dysplasia syndrome; MAB21L2-RELATED CONDITION; MCOPS14; MCSKS; MICROPHTHALMIA/COLOBOMA AND SKELETAL DYSPLASIA SYNDROME; microphthalmia and/or coloboma with or without rhizomelic skeletal dysplasia
Parent terms: is a autosomal genetic disease; is a syndromic microphthalmia; is a coloboma
Evidence codes: IEA electronic annotation

Associated genes (1):
- Mab21l2 (mab-21-like 2): implicated via orthology, IEA based on MAB21L2 (Hsa)
